Peptoniphilus asaccharolyticus: curated Gene Ontology annotations
Source: UniProt-GOA
Evidence codes: IMP mutant phenotype

L-glutamate dehydrogenase (NAD+) activity (molecular function, GO:0004352)
- P28997 (NAD-specific glutamate dehydrogenase): enables, IMP PMID:17850332

amino acid metabolic process (biological process, GO:0006520)
- P28997: involved in, IMP PMID:17850332
